establishment of epithelial cell polarity
Xenopus tropicalis, Gene Ontology annotations

The specification and formation of anisotropic intracellular organization of an epithelial cell.

Identifier: GO:0090162
Parent terms: is a establishment of cell polarity
Child terms with annotated genes: establishment of epithelial cell apical/basal polarity (1)
Aspect: biological process
Evidence codes: IBA biological aspect of ancestor; IEA electronic annotation

Genes annotated directly (4):
- frmd4b (FERM domain containing 4B): acts upstream of or within, IEA
- fbf1 (Fas (TNFRSF6) binding factor 1): acts upstream of or within, IEA
- sipa1l3 (signal induced proliferation associated 1 like 3): involved in, IBA
- frmd4a (FERM domain containing 4A): acts upstream of or within, IEA

Further genes annotated to more specific terms (1):
myo9a
